negative regulation of ERK1 and ERK2 cascade
Mus musculus, Gene Ontology annotations

Any process that stops, prevents, or reduces the frequency, rate or extent of signal transduction mediated by the ERK1 and ERK2 cascade.

Identifier: GO:0070373
Synonyms: down regulation of ERK1 and ERK2 cascade; down-regulation of ERK1 and ERK2 cascade; downregulation of ERK1 and ERK2 cascade; negative regulation of ERK1 and ERK2 signaling pathway; negative regulation of ERK1 and ERK2 signalling pathway; negative regulation of ERK1/2 cascade
Parent terms: is a negative regulation of MAPK cascade; is a regulation of ERK1 and ERK2 cascade
Regulates: negatively regulates ERK1 and ERK2 cascade
Aspect: biological process
Evidence codes: IBA biological aspect of ancestor; IDA direct assay; IEA electronic annotation; IGI genetic interaction; IMP mutant phenotype; ISO sequence orthology; ISS sequence or structural similarity

Genes annotated directly (43):
- Vrk3 (vaccinia related kinase 3): acts upstream of or within, IDA PMID:18035061
- Gstp1 (glutathione S-transferase, pi 1): involved in, IDA PMID:16023107; ISO
- Smad4 (SMAD family member 4): involved in, IMP PMID:16151019
- Lyn (Lyn proto-oncogene, Src family tyrosine kinase): involved in, IMP PMID:14525964; IMP PMID:14726379
- Spred1 (sprouty protein with EVH-1 domain 1, related sequence): involved in, IDA PMID:26934179; IDA PMID:29501879; IBA; IEA
- Nlrp6 (NLR family, pyrin domain containing 6): involved in, IMP PMID:22763455
- Ptprc (protein tyrosine phosphatase receptor type C): involved in, IGI with Lck (occurs in T cell; occurs in membrane raft; part of regulation of T cell receptor signaling pathway) PMID:15661907
- Dmd (dystrophin, muscular dystrophy): acts upstream of or within, IMP (occurs in diaphragm) PMID:14718391
- Ptpn2 (protein tyrosine phosphatase, non-receptor type 2): involved in, IMP PMID:15696169; IBA; IEA
- Sirpa (signal-regulatory protein alpha): involved in, IMP (occurs in macrophage; part of cellular response to lipopolysaccharide) PMID:17954568
- Dusp7 (dual specificity phosphatase 7): involved in, IBA
- Tlr4 (toll-like receptor 4): involved in, IMP PMID:20051628
- Dusp3 (dual specificity phosphatase 3 (vaccinia virus phosphatase VH1-related)): involved in, IBA; ISO
- Tbc1d10c (TBC1 domain family, member 10c): acts upstream of or within, IGI with Tlr9 PMID:23109291; IMP (occurs in T cell; negatively regulates ERK1 and ERK2 cascade) PMID:23109291; IMP (occurs in B cell; negatively regulates ERK1 and ERK2 cascade) PMID:23109291
- Spry4 (sprouty RTK signaling antagonist 4): involved in, IBA
- Dynlt1b (dynein light chain Tctex-type 1B): acts upstream of or within, IDA PMID:22028875
- Ptpn1 (protein tyrosine phosphatase, non-receptor type 1): involved in, IGI with Nrp1 (occurs in endothelial cell of artery) PMID:23639442; IBA; IEA
- Spry1 (sprouty RTK signaling antagonist 1): acts upstream of or within, IDA PMID:11585837; IGI with Fgf10 (negatively regulates ERK1 and ERK2 cascade) PMID:21764747; IGI with Spry2 (negatively regulates ERK1 and ERK2 cascade) PMID:21764747 | involved in, IMP (occurs in fibroblast of cardiac tissue) PMID:19043405; IDA PMID:29501879; IBA
- Nlrp12 (NLR family, pyrin domain containing 12): acts upstream of or within, IMP (negatively regulates ERK1 and ERK2 cascade) PMID:22503542
- Btn2a2 (butyrophilin, subfamily 2, member A2): acts upstream of or within, IDA (negatively regulates ERK1 and ERK2 cascade) PMID:23589618
- Igf1 (insulin-like growth factor 1): acts upstream of or within, IGI with Lif PMID:16691571
- Dusp10 (dual specificity phosphatase 10): involved in, IMP (occurs in intestinal epithelial cell) PMID:25772234
- Spred2 (sprouty-related EVH1 domain containing 2): involved in, IDA PMID:29501879; IBA; IEA
- Rps6ka6 (ribosomal protein S6 kinase A6): involved in, IDA PMID:15121846
- Cnksr3 (Cnksr family member 3): involved in, IMP PMID:19567370
- Emilin1 (elastin microfibril interfacer 1): involved in, IMP (occurs in aortic valve leaflet; part of aortic valve morphogenesis; part of negative regulation of transforming growth factor beta receptor signaling pathway) PMID:25056700
- Spred3 (sprouty-related EVH1 domain containing 3): involved in, IDA PMID:29501879; IBA; IEA
- Abl1 (Abl proto-oncogene 1, non-receptor tyrosine kinase): acts upstream of or within, IMP (negatively regulates ERK1 and ERK2 cascade) PMID:22729085
- Dusp29 (dual specificity phosphatase 29): involved in, IMP PMID:32639872
- Atf3 (activating transcription factor 3): involved in, IMP PMID:22053207
- Rapgef1 (Rap guanine nucleotide exchange factor (GEF) 1): acts upstream of or within, IGI with Fgf2 (negatively regulates ERK1 and ERK2 cascade) PMID:16858399
- Rgs14 (regulator of G-protein signaling 14): involved in, ISS; ISO; IEA
- Spry2 (sprouty RTK signaling antagonist 2): acts upstream of or within, IDA PMID:11585837; IGI with Fgf10 (negatively regulates ERK1 and ERK2 cascade) PMID:21764747; IGI with Spry1 (negatively regulates ERK1 and ERK2 cascade) PMID:21764747 | involved in, IDA (occurs in cardiocyte) PMID:18508928; IDA PMID:29501879; IBA; IEA; 1 more
- Ndrg2 (N-myc downstream regulated gene 2): acts upstream of or within, IMP PMID:19815093
- Tnip1 (TNFAIP3 interacting protein 1): involved in, ISS; IBA; ISO
- Ephb2 (Eph receptor B2): involved in, IDA (part of ephrin receptor signaling pathway) PMID:11585923
- Ankrd26 (ankyrin repeat domain 26): acts upstream of or within, IMP (negatively regulates ERK1 and ERK2 cascade) PMID:21669876
- Tlr9 (toll-like receptor 9): acts upstream of or within, IGI with Tbc1d10c PMID:23109291
- Lif (leukemia inhibitory factor): acts upstream of or within, IGI with Igf1 PMID:16691571
- C1ql4 (complement component 1, q subcomponent-like 4): acts upstream of or within, IDA (negatively regulates ERK1 and ERK2 cascade) PMID:23449976
- Flcn (folliculin): acts upstream of or within, IMP (negatively regulates ERK1 and ERK2 cascade) PMID:18182616; IMP (negatively regulates ERK1 and ERK2 cascade) PMID:21258407
- Dusp6 (dual specificity phosphatase 6): involved in, IBA; ISO; IEA
- Spry3 (sprouty RTK signaling antagonist 3): involved in, IMP PMID:16877379; IBA

Genes annotated directly: involved in, ISO (15):
- Arrb1 (arrestin, beta 1)
- Cav1 (caveolin 1, caveolae protein)
- Chrna7 (cholinergic receptor, nicotinic, alpha polypeptide 7)
- Cryba1 (crystallin, beta A1)
- Dab2 (disabled 2, mitogen-responsive phosphoprotein)
- Gstp2 (glutathione S-transferase, pi 2)
- Gstp3 (glutathione S-transferase pi 3)
- Lmo3 (LIM domain only 3)
- Pin1 (peptidyl-prolyl cis/trans isomerase, NIMA-interacting 1)
- Pin1rt1 (peptidyl-prolyl cis/trans isomerase, NIMA-interacting 1, retrogene 1)
- Ranbp9 (RAN binding protein 9)
- Sema6a (sema domain, transmembrane domain (TM), and cytoplasmic domain, (semaphorin) 6A)
- Sirt3 (sirtuin 3)
- Wnk2 (WNK lysine deficient protein kinase 2)
- Xbp1 (X-box binding protein 1)

Genes annotated directly: involved in, ISO; IEA (8):
Chrna9, Errfi1, Ace2, Chrna10, Klf4, Eif3a, Csk, Dusp1

Genes annotated directly: involved in, ISS; IEA; ISO (6):
- Dusp4 (dual specificity phosphatase 4)
- Adipoq (adiponectin, C1Q and collagen domain containing)
- Synj2bp (synaptojanin 2 binding protein)
- Dab2ip (disabled 2 interacting protein)
- Itgb1bp1 (integrin beta 1 binding protein 1)
- Miso1 (mitochondrial inner membrane subdomain organizer 1)

Genes annotated directly: involved in, IEA; ISO (10):
- Dlg1 (discs large MAGUK scaffold protein 1)
- Dusp26 (dual specificity phosphatase 26)
- Epha4 (Eph receptor A4)
- Ezr (ezrin)
- Fbln1 (fibulin 1)
- Gper1 (G protein-coupled estrogen receptor 1)
- Nherf1 (NHERF family PDZ scaffold protein 1)
- Phb1 (prohibitin 1)
- Psca (prostate stem cell antigen)
- Ptprr (protein tyrosine phosphatase receptor type R)
